# inositol-1,3,4,5-tetrakisphosphate 3-phosphatase activity

Organism: Danio rerio
Source: Gene Ontology annotations
Aspect: molecular function
Evidence codes: IEA electronic annotation

Catalysis of the reaction: 1D-myo-inositol 1,3,4,5-tetrakisphosphate + H2O = 1D-myo-inositol 1,4,5-trisphosphate + phosphate.

Genes annotated directly (2):
- ptena (phosphatase and tensin homolog A): enables, IEA
- ptenb (phosphatase and tensin homolog B): enables, IEA

Identifier: GO:0051717
Parent terms: is a inositol tetrakisphosphate phosphatase activity
